GO term: ADA complex
Species: Drosophila melanogaster
Database: Gene Ontology annotations
Description: A chromatin remodeling complex that regulates transcription via acetylation primarily of nucleosomal histones H3 and H2B. In budding yeast shares the histone acetylation (HAT) module of ADA2-GCN5-NGG1-SGF29 with the related SAGA complex.
Identifier: GO:0140671
Synonyms: ADA HAT complex; ADA histone acetyltransferase complex
Parent terms: is a SAGA-type complex
Aspect: cellular component
Evidence codes: IPI physical interaction

Genes annotated directly (3):
- Ada3 (transcriptional Adaptor 3): part of, IPI PMID:30715476
- Gcn5 (Gcn5 acetyltransferase): part of, IPI PMID:30715476
- Sgf29 (SAGA-associated factor 29kDa): part of, IPI PMID:30715476
